Disease: Charcot-Marie-Tooth disease axonal type 2P
Species: Rattus norvegicus
Database: Rat Genome Database disease ontology annotations
Description: A Charcot-Marie-Tooth disease type 2 that has material basis in homozygous or heterozygous mutation in the LRSAM1 gene on chromosome 9q33.
Identifier: DOID:0110169
Synonyms: Charcot-Marie-Tooth disease, type 2G; Charcot-Marie-Tooth disease, type 2P; Charcot-Marie-Tooth neuropathy, type 2G; Charcot-Marie-Tooth neuropathy, type 2P; CMT 2G; CMT2G
Parent terms: is a Charcot-Marie-Tooth disease type 2; is a autosomal dominant disease; is a autosomal recessive disease
Evidence codes: ISO sequence orthology; ISS sequence or structural similarity

Genes annotated directly (1):
- Lrsam1 (leucine rich repeat and sterile alpha motif containing 1): ISO from OMIM; ISO from ClinVar PMID:16199547; ISS from MouseDO
